Organism: Xenopus tropicalis
Source: Alliance of Genome Resources disease annotations
Evidence codes: IEA electronic annotation

Associated genes (1):
- chm: implicated via orthology, IEA based on CHM (Hsa), Chm (Mmu), chm (Dre)

Disease: Choroideremia
An X chromosome-linked abnormality characterized by atrophy of the choroid and degeneration of the retinal pigment epithelium causing night blindness.
Identifier: DOID:9821
Synonyms: CHM; choroideremias; progressive choroidal atrophy; progressive tapetochoroidal dystrophies; progressive tapetochoroidal dystrophy; TCD
Parent terms: is a X-linked monogenic disease; is a choroid disease; is a retinal degeneration; is a Hereditary Eye Diseases
